microRNA set: C17orf49
Species: Homo sapiens
Database: miEAA, miRTarBase mature

microRNAs (13):
- hsa-miR-214-3p
- hsa-miR-24-3p
- hsa-miR-3150b-3p
- hsa-miR-3617-3p
- hsa-miR-3619-5p
- hsa-miR-4291
- hsa-miR-4722-5p
- hsa-miR-4768-3p
- hsa-miR-4784
- hsa-miR-6165
- hsa-miR-6894-5p
- hsa-miR-761
- hsa-miR-922
